NIM1K (NIM1 serine/threonine protein kinase)
Homo sapiens, KEA3, prePPI library

Content: binding partners predicted by PrePPI

Interacting proteins (261):
PKN1, GRK2, MAPKAPK5, RPS6KA5, ANKK1, PRKCE, PRKD1, FGFR1, MATK, ACVR1C, EGFR, NIM1K, ALK, PKN3, CDK4, MYLK2, CAMK1D, PRKD3, STK25, PIM3, DAPK1, PPP1R16A, MARK4, NEK7, CDKL2,
MAPK1, CDKN2A, MUSK, SRC, ATM, NRBP2, NEK11, PRKCI, ANKRD34B, CDK5, MAP2K7, MAPK8IP1, SCYL2, GRK4, ASB18, MAP4K5, CCNF, TNK2, PRKACA, FGFR2, PAK2, CSK, AURKA, CHEK2, PLK1,
CCND1, ACVR2B, CDKL4, EPHA10, ASB10, CAB39L, YWHAZ, ANKRD50, YWHAE, TGFBR2, MAP3K19, ILK, CDK5R1, NEK9, MYLK3, MARK2, MAPK4, GRB2, MAP3K6, ASB8, SRPK1, MLKL, PSKH1, RAF1, MAP3K4,
RPS6KA2, DIPK1A, MAPK6, LIMK1, MAPK10, TSSK2, PLK5, TRIB3, CSNK1G3, ASB14, CAMK2D, PPP1R27, STK17A, DIPK2A, ASB15, PRKY, NTRK3, WDR7, GNB1, TNNI3K, ABTB2, PRKAA1, CAMK2A, ESPNL, CAMKK1,
CDK5R2, HIPK3, RPS6KB2, CHEK1, MAP3K21, CCND3, PDPK1, PRKCB, PRKCQ, MAP2K3, MAPK3, OXSR1, ANKRD65, NOTCH1, PNCK, ANKRD49, PRKCA, CDC42BPA, RIPK3, HIPK4, CDK9, KALRN, NRK, CAMK1, AAK1,
PAK1, GSK3A, PAK4, NEK8, CDK7, PDPK2P, DCLK3, MAST1, YWHAB, NTRK2, TSSK1B, CCNB1, GSK3B, RIPK2, MAPK8IP3, MAP2K6, MAP3K8, MAP3K13, DAPK2, SPEG, ANKRD37, BRSK1, FYN, DCLK1, NEK6,
CSNK1A1, PRKCD, STK3, IKBKB, MARK3, RPS6KL1, PRKCZ, PRKAA2, FGFR3, MELK, MAP3K1, BRAF, MAP3K10, LATS2, SYK, WNK2, TRIB2, CSNK2A1, BMX, MYO3A, STK32A, OBSCN, EPHA6, GRK5, MAP4K1,
SRPK2, BUB1B, NEK4, ABL1, CDK16, AMHR2, ACVR1B, IRAK1, RPS6KA6, JAK2, ULK2, CSNK1E, NPR1, STK32C, PPP1R12A, ANKIB1, DCLK2, NEK5, CDK1, NEK10, MAST4, PHKG1, MARK1, ESPN, MAP2K1,
TRIB1, YWHAQ, ASB4, CDK11B, CAMKV, BCR, PSKH2, FLT1, ERN2, ANKRD34A, CSNK1G1, LIMK2, MAK, MAP3K3, CDK2, MKNK2, NEK3, ITK, STK26, PRKAR2A, LATS1, TESK1, RET, MAP4K2, MAP3K2,
APP, PIM1, MADD, MAP2K2, PRKD2, SNRK, MAPK14, CAMKK2, PTK6, RPS6KB1, PRKG1, DAPK3, PXK, GRK1, RIPK1, IGF1R, TSSK6, HUNK, LRRK1, MAP3K12, RPS6KA1, AKT1, LYN, CIT, PRKCG,
RPS6KA4, PRKACB, PLK3, IKBKE, SCYL1, MAP3K5, STK32B, ANKS4B, STK11, PHKG2, PRKG2
